Organism: Homo sapiens
Source: Harmonizome dataset GO Biological Process Annotations
Set type: biological process
Association: gene-biological process associations from curated gene annotations
Measurement: association by literature curation

Genes (10):
- SCARF1 (scavenger receptor class F member 1)
- STK24 (serine/threonine kinase 24)
- FKBP1B (FKBP prolyl isomerase 1B)
- KLK8 (kallikrein related peptidase 8)
- TNR (tenascin R)
- EPHA4 (EPH receptor A4)
- SPP1 (secreted phosphoprotein 1)
- NDEL1 (nudE neurodevelopment protein 1 like 1)
- OMG (oligodendrocyte myelin glycoprotein)
- NTRK3 (neurotrophic receptor tyrosine kinase 3)

Gene list: regulation of axon regeneration
Any process that modulates the frequency, rate or extent of axon regeneration. (Gene Ontology, GO_0048679)
Link: http://amigo.geneontology.org/amigo/term/GO:0048679
